Organism: Homo sapiens
Source: miEAA, miRTarBase mature

microRNAs (2):
hsa-miR-335-5p hsa-miR-5692a

microRNA set: GSDMB
